Organism: Rattus norvegicus
Source: Gene Ontology annotations
Aspect: biological process
Evidence codes: IBA biological aspect of ancestor; IDA direct assay; IEA electronic annotation; ISO sequence orthology

Genes annotated directly (3):
- Bsn (bassoon (presynaptic cytomatrix protein)): involved in, IDA PMID:22875941; IBA; IEA
- Pcdh17 (protocadherin 17): acts upstream of or within, ISO | involved in, IBA
- Pclo (piccolo (presynaptic cytomatrix protein)): involved in, IDA PMID:22875941; IBA; IEA

GO term: presynaptic active zone assembly
The aggregation, arrangement and bonding together of a set of components to form a presynaptic active zone. The presynaptic active zone is a specialized region of the plasma membrane and cell cortex of a presynaptic neuron; encompasses a region of the plasma membrane where synaptic vesicles dock and fuse, and a specialized cortical cytoskeletal matrix.
Identifier: GO:1904071
Synonyms: pre-synaptic active zone assembly; pre-synaptic active zone formation; presynaptic active zone formation
Parent terms: is a cellular component assembly; is a presynaptic active zone organization; part of presynapse assembly
